Organism: Homo sapiens
Source: ChEA3 tissue library, upper GI
Content: genes co-expressed with the factor in samples of this tissue

Co-expressed genes (300):
ABCC4 RP3-347M6.1 PPIAL4A CFAP144P1 RPS20P24 RP11-404O13.4 RP11-420H19.3 AC012671.2 POTEB3 PLCH1 RYK AP000275.65 RP11-306I1.1 RP11-241F15.10 FAM153A FGFR3 FAM120B PCDHGB9P CRYBB3 HNRNPUL2-BSCL2 ARHGAP30 KIAA0319L BTG3P1 SPMIP4 PRPF19
ECPAS FCRL1 CACNA2D3 AC018892.9 RPL18AP3 PRSS54 FAM238B RPS4XP23 TECPR2 ESRP2 CNOT12 RPS10P20 C19orf25 C16orf86 ATP6AP1 ACADVL TMED8 NELFB CERT1 ANAPC4 ZSCAN18 N4BP3 TNFRSF25 ZCCHC2 SEC16A
SMARCD2 TWF1 CD46 NCOA6 RINT1 WNT5B SNX9 POLR3G TRPV4 XBP1 AC010677.5 NPC1 HDAC1 PTPRK CCDC200 RP3-455J7.3 MNX1 MYO5C SULF2 PTPN11 ADM2 HDAC10 CCAR2 CHKB CTBP1
IVD MICALL2 EID2 LRRC37A7P FAM185BP BCORL1 STAT6 SYK NUDT16 EEF2 PPP1CB RNF121 RAPGEF5 NAB1 MTDH PLEKHM1 DLST TMCC1 CNKSR1 HERPUD2 SAFB SPINT1 NUP58 ZNF841 TRAPPC10
PCNX3 MCM3AP FBXO42 TMEM89 ZDHHC1 AHNAK MRTFA UBR4 SMG1P3 LRIG1 SLC35E2B PKD1P1 PWWP2B U2AF2 RPS6KA3 RAB11FIP1P1 PIEZO1 TFE3 IGLV5-52 CTNNB1 GEMIN4 HID1 MYO19 HSPG2 FBXW5
PFN1P8 CDC42BPB RP11-504G3.4 TCF24 ATP2A2 LRP1 IQGAP1 CEP170B SRRM2 TNNT3 RCC2 AGL DYNC1H1 APP LAMA5 CTD-2010I16.1 HUWE1 KBTBD4 PLCB3 UPF1 CCDC71 HACL2 TNKS2 RUSF1 TRAF7
KIAA1671 LAMC1 ABCC5 GBF1 ABCA2 EPS8L2 ADAMTSL2 ATXN1L ILRUN SEC61A1 AC018463.5 SRCAP PLCG1 VPS13D BDH1 MROH1 ASH1L PRAMEF14 BMP8A ARFGEF2 AC024560.3 POTEH HIP1R KIF13A CLUH
PDS5A ARHGEF18 RP11-927P21.7 ACADS LRP10 TRIP12 LIMK2 TP53TG5 RP11-958N24.1 RP11-371A22.1 WDR1 GAK MOGS LAMP2 SEC24C SREBF2 HAUS7 CRYZP1 MINK1 LONRF3 CORO6 ACTN4 ADD1 ARHGEF11 TSSK4
GLUD1P2 PPP6R1 EML3 MSL1 HDLBP KDM5D SLC31A2 FLNA HECTD3 ADAM15 PIGCP1 GCN1 RALGAPA2 NFE2L1 PTPRF PLXNB1 SMG5 GOLGA3 SPTBN1 ERBB2 GBP2 JAG2 SUN2 VARS1 AK3P5
PGAP3 NUTM2G AC011380.8 SGSM2 RP11-573M3.3 PCM1 GET4 DNASE1L1 ATP2B4 PLEC ATP8A2P2 WAC TMBIM6 ACTN1 IDE HIPK3 LONRF1 SYNE2 RP11-401E5.2 ITPR3 WSB1 TMEM161A DNAJB3P HLF ESRP1
TXNDC11 RNF169 RP11-974F13.5 SORBS3 GLUL TP73 INTS11 DDX5 OCLM VPS8 NFYA LZTR1 AMBRA1 PKD1 WDR6 SEPTIN9 USP35 PLXNB2 NAA80 TNFRSF10A TJP1 EHBP1L1 CPSF7 TSC22D2 RPS23P10
ILDR1 SPTAN1 RHBDF2 SETX TLDC2 RP11-5A19.5 ACACA RBL2 MAT2A SBNO2 STK40 PPP1R16A ABCD3 SLC38A1 UNC5C SHCBP1L DSCR8 DNAJC13 HSFX1 EIF4G2 DUSP3 RTCA PHRF1 UGT1A4 MTOR

Transcription factor: ZXDC (ZXD family zinc finger C)
